COLUMBIANADIN
Homo sapiens, Probes & Drugs

Targets (4):
- ALDH1A1 (aldehyde dehydrogenase 1 family member A1): biochemical pActivity 4.5
- HPGD (15-hydroxyprostaglandin dehydrogenase): biochemical pActivity 4.4
- KDM4E (lysine demethylase 4E): biochemical pActivity 4.5
- LMNA (lamin A/C): biochemical pActivity 4.65
